Organism: Homo sapiens
Source: GeneSigDB
Tissue: Lung
Study organism: Human
Platform: affy_U133Plus2
Source paper: PMID 19351829, SuppTableB1

Genes (68):
ACSL3, AFF4, AKNAD1, ASAP1, ASPM, ATP1B1, ATP5F1C, ATXN7L3B, CA5BP1, CARS1, CASK, CDH6, CENPI, CFAP96, CHAC1, CLIP1, COL3A1, COX6A1, DHX9, DYNC2H1, EDEM3, ENGASE, EPB41, GARNL3, GK,
GRIA3, HBA1, HBE1, HECTD1, HMGCS1, HSPA4, JADE2, KNL1, LGALS1, MCL1, MFAP3, NACA, NFYA, OSBPL8, PIK3C2A, PIP4K2B, PTPN3, RBM14, RHBDL3, RNF146, RNF5, SAMHD1, SEC22C, SECISBP2L, SEPTIN11,
SESN2, SHOX2, SLC1A2, SLC7A11, SOCS4, STK4, SUV39H2, SYT14, TAOK1, TMF1, TPR, USP9X, WASHC4, WDFY1, XTBD1, ZNF770, ZWILCH, ZYG11B

Signature: Lung_Daniel09_71genes
SuppTable B. Differentially Expressed Genes: Probability > 0.88 and absolute FC > 2; wCLvsCLX
